# amyotrophic lateral sclerosis type 2

Organism: Xenopus laevis
Source: Alliance of Genome Resources disease annotations
Evidence codes: IEA electronic annotation

An amyotrophic lateral sclerosis that has material basis in mutation in the alsin gene on chromosome 2.

Associated genes (2):
- als2.L (ALS2, alsin Rho guanine nucleotide exchange factor L homeolog): implicated via orthology, IEA based on ALS2 (Hsa)
- als2.S (ALS2, alsin Rho guanine nucleotide exchange factor S homeolog): implicated via orthology, IEA based on ALS2 (Hsa)

Identifier: DOID:0060194
Synonyms: ALS2; amyotrophic lateral sclerosis 2; AMYOTROPHIC LATERAL SCLEROSIS TYPE 2, JUVENILE; juvenile amyotrophic lateral sclerosis 2
Parent terms: is a Juvenile Amyotrophic Lateral Sclerosis
